Organism: Mus musculus
Source: miEAA, NPInter mature

microRNAs (1):
- mmu-miR-290a-5p

microRNA set: Arid3b
